N-acetyllactosamine synthase activity
Canis lupus familiaris, Gene Ontology annotations

Catalysis of the reaction: UDP-galactose + N-acetyl-D-glucosamine = UDP + N-acetyllactosamine.

Identifier: GO:0003945
Synonyms: UDP-galactose:N-acetyl-D-glucosamine 4-beta-D-galactosyltransferase activity
Parent terms: is a UDP-galactosyltransferase activity
Aspect: molecular function
Evidence codes: IEA electronic annotation

Genes annotated directly: enables, IEA (5):
- B4GALT3 (beta-1,4-galactosyltransferase 3)
- B4GALT2 (beta-1,4-galactosyltransferase 2)
- B4GALT1 (beta-1,4-galactosyltransferase 1)
- B4GALT5 (beta-1,4-galactosyltransferase 5)
- B4GALT4 (beta-1,4-galactosyltransferase 4)
